zymogen inhibition
Homo sapiens, Harmonizome dataset GO Biological Process Annotations 2015

Any process that prevents the proteolytic processing of an inactive enzyme to an active form. (Gene Ontology, GO_0097341)

Link: http://amigo.geneontology.org/amigo/term/GO:0097341
Set type: biological process

Genes (10):
BCL2L12, BIRC2, BIRC3, BIRC5, BIRC7, BIRC8, NAIP, NLRC4, NOL3, XIAP
